Organism: Homo sapiens
Source: miEAA, miRTarBase mature

microRNAs (16):
hsa-miR-221-5p hsa-miR-139-3p hsa-miR-6888-5p hsa-miR-664a-5p hsa-miR-4534 hsa-miR-433-5p hsa-miR-8082 hsa-miR-4433a-3p hsa-miR-4794 hsa-miR-370-5p hsa-miR-8073 hsa-miR-4793-5p hsa-miR-34a-5p hsa-miR-6502-3p hsa-miR-4786-5p hsa-miR-4768-3p

microRNA set: ZSWIM7
